Organism: Danio rerio
Source: FishEnrichr library Anatomy GeneRIF Predicted zscore
Set type: genes predicted for the term from their co-expression with genes already linked to it

Genes (35):
- sox17 (SRY-box transcription factor 17)
- kif7 (kinesin family member 7)
- snw1 (SNW domain containing 1)
- sim1a (SIM bHLH transcription factor 1a)
- snai1a (snail family zinc finger 1a)
- znfl1 (zinc finger-like gene 1)
- foxi1 (forkhead box i1)
- ccnd1 (cyclin D1)
- her8a (hairy-related 8a)
- ntrk3a (neurotrophic tyrosine kinase, receptor, type 3a)
- mul2 (mitochondrial E3 ubiquitin protein ligase 2)
- cnr1 (cannabinoid receptor 1)
- ndr2 (nodal-related 2)
- her1 (hairy-related 1)
- otx2a (orthodenticle homeobox 2a)
- snai1b (snail family zinc finger 1b)
- cdx1a (caudal type homeobox 1a)
- has2 (hyaluronan synthase 2)
- crabp2b (cellular retinoic acid binding protein 2, b)
- hes3 (hes family bHLH transcription factor 3)
- sae1 (SUMO1 activating enzyme subunit 1)
- vox (ventral homeobox)
- wnt8-2 (protein Wnt-8a ORF2)
- smo (smoothened, frizzled class receptor)
- her7 (hairy and enhancer of split related-7)
- tbx16 (T-box transcription factor 16)
- slit1a (slit homolog 1a (Drosophila))
- hdac1 (histone deacetylase 1)
- anos1a (anosmin 1a)
- apela (apelin receptor early endogenous ligand)
- cdx4 (caudal type homeobox 4)
- mapk1 (mitogen-activated protein kinase 1)
- pnrc2 (proline-rich nuclear receptor coactivator 2)
- pax3b (paired box 3b)
- med10 (mediator complex subunit 10)

Set: optic tectum
